Organism: Mus musculus
Source: Mouse Genome Informatics, Mammalian Phenotype annotations of single-gene genotypes

Genes whose perturbation gives this phenotype (5):
- Frrs1l (ferric-chelate reductase 1 like): Frrs1l<tm1a(EUCOMM)Hmgu>/Frrs1l<+> PMID:39753649
- Gigyf1 (GRB10 interacting GYF protein 1): Gigyf1<em1.1Xio>/Gigyf1<+> PMID:36924980
- Miga2 (mitoguardin 2): Miga2<tm1a(KOMP)Wtsi>/Miga2<tm1a(KOMP)Wtsi> PMID:31675497
- Supt16 (SPT16, facilitates chromatin remodeling subunit): Supt16<em1Hguo>/Supt16<+> PMID:36226587
- Taok1 (TAO kinase 1): Taok1<em1Bcgen>/Taok1<+> PMID:37656623

Phenotype: decreased social novelty preference
reduction in the time spent with or preference for interactions with a novel individual of the same species versus with a familiar individual of the same species
Identifier: MP:0014416
Synonyms: reduced social novelty preference
Parent terms: is a abnormal response to social novelty
